APC (APC regulator of Wnt signaling pathway)
Homo sapiens, TFLink, small- and large-scale evidence

Targets (3492):
AAAS, AAMDC, AAR2, AARS2, AARSD1, AASDH, AASDHPPT, AATF, ABCB8, ABCC2, ABCC3, ABCC4, ABCF2, ABHD13, ABHD14B, ABHD16A, ABHD2, ABI3BP, ABLIM1, ABRAXAS2, ABT1, ACAD10, ACAD11, ACAD8, ACAD9,
ACAP2, ACAP3, ACAT1, ACIN1, ACO2, ACOT13, ACOT8, ACOX2, ACOX3, ACP1, ACP2, ACSF3, ACSL1, ACTR1B, ACTR3, ACTR6, ACVR1B, ACY1, ADAM17, ADAMTS17, ADAMTSL5, ADARB1, ADAT2, ADCK1, ADGRB2,
ADGRL1, ADIPOR1, ADK, ADNP, ADNP2, ADPGK, ADPRHL1, ADPRS, ADRM1, ADSL, AEN, AGFG1, AGO3, AGPAT3, AHNAK, AHSA2P, AIDA, AIMP1, AIMP2, AJUBA, AKAP10, AKAP11, AKAP8, AKIP1, AKIRIN1,
AKR7A2, AKT1, AKT1S1, ALAS1, ALDH1A2, ALDH1A3, ALDH3B1, ALDH6A1, ALDOC, ALG1, ALG10, ALG10B, ALG3, ALG5, ALKBH2, ALKBH3, ALOX5, ALS2, ALYREF, AMD1, AMDHD2, AMHR2, AMPD2, ANAPC1, ANAPC2,
ANAPC4, ANAPC5, ANGEL2, ANK1, ANK2, ANK3, ANKFY1, ANKHD1, ANKHD1-EIF4EBP3, ANKMY2, ANKRD11, ANKRD12, ANKRD13A, ANKRD16, ANKRD17, ANKRD24, ANKRD27, ANKRD37, ANKRD40, ANKRD42, ANKRD53, ANKRD65, ANP32E, ANTKMT, ANXA11,
ANXA2, AOAH, AOPEP, AP1G1, AP2B1, AP3S1, AP3S2, AP4B1, AP4M1, AP5Z1, APBA3, APBB3, APEX1, API5, APLP2, APP, APPL1, APPL2, APRT, APTX, AQR, AREG, ARF1, ARFGAP1, ARFGAP2,
ARFGAP3, ARFGEF1, ARFRP1, ARHGAP1, ARHGAP24, ARHGAP26, ARHGAP4, ARHGAP45, ARHGDIB, ARHGEF1, ARHGEF10, ARHGEF16, ARHGEF3, ARHGEF7, ARHGEF9, ARID1A, ARID2, ARIH1, ARK2N, ARL1, ARL13B, ARL14EPL, ARL16, ARL3, ARL4A,
ARL6IP4, ARL6IP6, ARL8B, ARMC1, ARMC5, ARMC6, ARMC7, ARMC8, ARMH1, ARNT2, ARPC3, ARPC5L, ARPP19, ARRB1, ARRDC2, ARRDC3, ARRDC4, ARSG, ASAH1, ASB3, ASB6, ASCC1, ASCC3, ASF1B, ASH1L,
ASH2L, ASPH, ASPSCR1, ASS1, ASTE1, ASTN2, ATAD2, ATAD3A, ATAD3B, ATF4, ATF6, ATG101, ATG12, ATG13, ATG14, ATG16L1, ATG3, ATG7, ATIC, ATL3, ATN1, ATOSB, ATP13A4, ATP1B3, ATP2B4,
ATP5MG, ATP5MJ, ATP5MK, ATP5PD, ATP5PO, ATP6V0A1, ATP6V0B, ATP6V0D1, ATP6V0E1, ATP6V1B2, ATP6V1C1, ATP6V1E1, ATP6V1G1, ATP6V1H, ATPAF1, ATR, ATRIP, ATXN1L, ATXN2, ATXN2L, ATXN7L1, AUNIP, AURKA, AURKAIP1, AVL9,
AVPI1, AXL, B3GALT4, B4GALNT1, B4GALT2, B4GALT5, B4GALT7, BABAM1, BACH2, BAG2, BAG5, BAG6, BAHCC1, BAIAP2L1, BANF1, BANP, BAP1, BBLN, BBS1, BBS10, BCAS2, BCAS3, BCAT2, BCKDHA, BCKDK,
BCL2L11, BCL2L12, BCL2L13, BCL6, BCL9L, BDNF, BECN1, BEND3, BEND5, BEND6, BFSP1, BHLHE40, BHLHE41, BICDL1, BIRC5, BIRC6, BKGD, BLOC1S1, BLOC1S2, BLOC1S3, BLOC1S6, BLTP2, BMP2K, BMP7, BMP8B,
BMS1, BNIP1, BNIP3, BOD1, BOD1L1, BOK, BOLA3, BOP1, BORCS7, BORCS7-ASMT, BORCS8, BRAP, BRCA1, BRCC3, BRD10, BRD2, BRF2, BRIP1, BRIX1, BRK1, BRMS1, BRMS1L, BROX, BRPF1, BRWD1,
BRWD3, BSCL2, BTBD19, BTBD7, BTF3L4, BTG1, BTN3A1, BZW2, C11orf68, C11orf98, C12orf57, C12orf76, C15orf61, C16orf46, C17orf75, C18orf21, C18orf32, C19orf38, C19orf48P, C1D, C1orf35, C1orf52, C1QBP, C1QTNF6, C20orf204,
C2CD2L, C2CD4A, C2orf42, C2orf92, C4orf46, C5orf15, C5orf22, C5orf24, C5orf34, C6orf120, C6orf52, C6orf62, C8orf33, C8orf76, CA11, CAAP1, CAB39L, CACNA1D, CACNA1H, CACTIN, CACYBP, CAD, CAGE1, CALM1, CALM2,
CALM3, CALU, CAPN7, CAPNS1, CAPRIN1, CAPZA1, CAPZA2, CARD8, CARINH, CASKIN2, CAST, CASTOR3P, CASZ1, CATSPERD, CATSPERG, CAV1, CBFA2T2, CBFB, CBLB, CBX3, CBX5, CBX8, CCAR2, CCDC107, CCDC125,
CCDC137, CCDC142, CCDC174, CCDC18, CCDC192, CCDC194, CCDC22, CCDC24, CCDC34, CCDC47, CCDC51, CCDC59, CCDC86, CCDC88C, CCDC9, CCDC90B, CCDC97, CCN2, CCNB1IP1, CCNB3, CCNC, CCND3, CCNG2, CCNI, CCNK,
CCNL1, CCT2, CCT4, CCT6B, CCT7, CCT8, CD151, CD163L1, CD164, CD22, CD24, CD2AP, CD63, CDC123, CDC14B, CDC16, CDC37, CDC37L1, CDC42EP4, CDC42SE1, CDC45, CDCA2, CDCA5, CDCA7, CDCA7L,
CDHR3, CDK10, CDK11A, CDK11B, CDK13, CDK17, CDK2AP1, CDK4, CDK5R1, CDK5RAP1, CDK7, CDK9, CDKAL1, CDKL3, CDKN2C, CDON, CDR2, CDV3, CDYL, CECR2, CEMP1, CENPA, CENPBD1P, CENPC, CENPH,
CENPK, CENPP, CENPQ, CENPU, CEP112, CEP162, CEP170, CEP20, CEP295, CEP44, CEP76, CEP95, CERK, CES2, CETN2, CFAP144, CFAP20, CFAP221, CFAP251, CFAP43, CFAP69, CFAP77, CFDP1, CFL1, CFL2,
CHAMP1, CHCHD1, CHCHD7, CHCT1, CHD2, CHEK2, CHKA, CHMP1B, CHMP7, CHPF2, CHST11, CHSY1, CIAO1, CIAO2B, CIAPIN1, CILK1, CIMIP4, CIRBP, CIRSR, CITED2, CKLF, CKLF-CMTM1, CLASP1, CLASP2, CLCN2,
CLCN6, CLCN7, CLDN2, CLDN4, CLHC1, CLIP1, CLK2, CLK3, CLN3, CLN5, CLN6, CLNK, CLNS1A, CLPSL2, CLPTM1L, CLTC, CLU, CLUH, CMC4, CMTM3, CMTR1, CMTR2, CNBD2, CNGA3, CNKSR1,
CNNM2, CNNM3, CNNM4, CNOT6, CNOT7, CNPPD1, CNPY2, CNPY4, CNST, COA4, COA5, COA6, COA8, COASY, COCH, COG2, COG6, COIL, COLEC11, COLGALT1, COMMD1, COMMD10, COMMD2, COMMD4, COMMD5,
COMMD8, COMMD9, COMT, COPA, COPB1, COPG1, COPS2, COPS4, COPS7A, COPS7B, COPS8, COQ3, COQ4, COQ7, COQ8A, COQ8B, COQ9, CORO1B, CORO1C, CORO7, CORO7-PAM16, COTL1, COX14, COX16, COX18,
COX19, COX4I1, COX6C, COX7A2L, COXFA4, CPA4, CPEB3, CPLX2, CPNE3, CPOX, CPSF1, CPSF3, CPTP, CRABP2, CRACR2B, CRAMP1, CRB3, CRBN, CREB3L4, CREBL2, CREBRF, CRELD1, CRLS1, CRY1, CRY2,
CRYBG2, CSGALNACT2, CSKMT, CSNK1G1, CSRP1, CST6, CSTF1, CSTF2, CSTF2T, CSTF3, CSTPP1, CTBP2, CTDSP1, CTHRC1, CTNNA1, CTNNB1, CTNND1, CTPS1, CTR9, CTSA, CTSB, CTU2, CUEDC2, CUL2, CUL3,
CUL4A, CUL4B, CUL9, CUTA, CUX1, CWC15, CWC25, CWC27, CWF19L1, CWF19L2, CXCL3, CXCL8, CXXC1, CYB561, CYB561D1, CYB5B, CYB5D2, CYB5R3, CYBC1, CYCS, CYP1A1, CYP24A1, CYP51A1, CYREN, CYRIB,
DAB1, DACT3, DAP3, DAXX, DBF4, DBNDD2, DBP, DBR1, DCAF4, DCAF8, DCBLD1, DCBLD2, DCLK1, DCLRE1B, DCP1A, DCPH1, DCTN5, DCUN1D3, DCUN1D4, DCXR, DDB1, DDN, DDX1, DDX18, DDX19A,
DDX23, DDX24, DDX42, DDX46, DDX47, DDX5, DDX51, DDX52, DDX54, DDX55, DDX59, DDX60L, DEAF1, DEK, DENND11, DENND1A, DENND2B, DENND3, DENR, DERA, DFFA, DGAT2, DGCR8, DGKD, DGKQ,
DGLUCY, DHCR7, DHFR, DHODH, DHRS1, DHRS3, DHX29, DHX30, DHX33, DHX35, DHX38, DIABLO, DIAPH1, DIDO1, DIP2A, DIS3L2, DIXDC1, DLG1, DLG2, DLL4, DLST, DLX2, DMAP1, DMXL1, DNAAF10,
DNAAF19, DNAAF3, DNAJB12, DNAJB14, DNAJB4, DNAJB5, DNAJB9, DNAJC11, DNAJC19, DNAJC2, DNAJC24, DNAJC8, DNM2, DNMT1, DNPH1, DNTTIP1, DNTTIP2, DPAGT1, DPH1, DPH2, DPH3, DPH7, DPM1, DPP3, DPP7,
DPP8, DPP9, DPY19L3, DPY19L4, DPYSL5, DRAP1, DRC4, DRC8, DRC9, DRG1, DRG2, DROSHA, DSCC1, DST, DSTN, DTD1, DTWD1, DTWD2, DUS1L, DUS2, DUS3L, DUS4L, DUSP10, DUSP14, DUSP2,
DUSP28, DUSP3, DUSP4, DUSP6, DUSP7, DVL2, DXO, DYNLL2, DYNLT2, DYNLT4, DZANK1, E2F3, E2F6, EAF1, ECD, ECE2, ECHDC1, EDC3, EDC4, EDN1, EEA1, EEF1A1, EEF1AKMT3, EEF1AKMT4, EEF1AKMT4-ECE2,
EEF1B2, EEF1D, EEF2, EEF2K, EEFSEC, EFCAB7, EFEMP2, EFTUD2, EGFR, EGLN2, EHD1, EHHADH, EIF1AD, EIF2B1, EIF2B3, EIF2B5, EIF2D, EIF3A, EIF3B, EIF3D, EIF3F, EIF3G, EIF3H, EIF3K, EIF3M,
EIF4A1, EIF4A2, EIF4B, EIF4E2, EIF4EBP3, EIF4G1, EIF4G3, EIF5A, EIF5A2, EIF5B, EIPR1, ELAC1, ELAC2, ELAVL1, ELF1, ELFN1, ELK1, ELK4, ELOB, ELOF1, ELOVL1, ELOVL6, ELP3, ELP6, EMC1,
EMC2, EMC3, EMC4, EMC7, EMC8, EME1, EML2, EML3, EMP1, EN2, ENC1, ENDOV, ENGASE, ENKUR, ENO3, ENOPH1, ENPP3, EOGT, EOLA1, EPB41L4B, EPCAM, EPG5, EPM2A, EPM2AIP1, EPN1,
EPRS1, EPS15, EPS8, ERAP1, ERCC3, ERCC5, ERCC6L2, ERCC8, ERG28, ERGIC2, ERI1, ERLEC1, ERLIN1, ERLIN2, ERMARD, ERP29, ERRFI1, ESAM, ESF1, ESPN, ESR2, ESRP2, ESYT1, ETFBKMT, ETFDH,
ETHE1, ETV3, ETV6, EVA1C, EVI5L, EXD2, EXD3, EXOC2, EXOC8, EXOSC3, EXOSC4, EXOSC5, EXOSC6, EXOSC8, EXT1, EXTL3, EZR, F11R, F12, F2RL1, F3, F8, FAABTP, FAF1, FAF2,
FAHD1, FAM117B, FAM124A, FAM133B, FAM13A, FAM149B1, FAM156A, FAM162A, FAM167A, FAM187A, FAM204A, FAM20B, FAM20C, FAM216A, FAM227B, FAM228B, FAM32A, FAM76A, FANCC, FANCD2, FANCM, FANK1, FARP2, FARSB, FASN,
FASTK, FASTKD2, FASTKD4, FASTKD5, FAT1, FAU, FBH1, FBXL12, FBXL17, FBXL18, FBXL19, FBXL5, FBXL9P, FBXO21, FBXO24, FBXO28, FBXO31, FBXO33, FBXO36, FBXO38, FBXO45, FBXO8, FBXW8, FBXW9, FCHSD2,
FCSK, FDXR, FEM1B, FERRY3, FEZ2, FGD6, FGF1, FHIP1B, FHL2, FIBP, FIGNL1, FITM2, FKBP14, FKBP3, FKBP4, FKBP5, FKTN, FLAD1, FLCN, FLNA, FLOT1, FNIP1, FNIP2, FNTA, FOS,
FOSB, FOXC1, FOXJ2, FOXK2, FOXRED1, FOXRED2, FPGS, FPGT, FRA10AC1, FRAT1, FRAT2, FRG1, FRMD3, FRMD5, FSAF1, FSTL3, FTL, FTSJ1, FTSJ3, FUBP1, FUBP3, FYRD1, FZR1, G3BP1, G6PC3,
GAA, GABARAP, GABARAPL1, GABPB2, GABRQ, GADD45A, GADD45G, GADD45GIP1, GAL3ST1, GALE, GALK2, GALM, GALNS, GALNT11, GALNT2, GALNT7, GAN, GANC, GAR1, GARNL3, GARS1, GART, GATA3, GATAD1, GATAD2A,
GATAD2B, GATB, GATC, GBA1, GBF1, GCC1, GCDH, GCLC, GDAP1, GDE1, GDF15, GDI2, GEM, GEMIN6, GEMIN7, GET3, GET4, GFER, GFI1B, GFM1, GFM2, GFY, GGA2, GGA3, GGACT,
GGCX, GHITM, GID8, GINS1, GINS2, GIPC1, GIPC2, GLB1, GLB1L, GLI2, GLOD4, GLT8D2, GLYR1, GMFB, GMPPB, GMPS, GNA13, GNAI1, GNAI2, GNAL, GNAZ, GNB2, GNE, GNPAT, GNPDA1,
GNPTG, GOLGA3, GOLGA8A, GOLIM4, GON7, GOSR1, GPALPP1, GPAM, GPATCH3, GPATCH4, GPBP1L1, GPC2, GPCPD1, GPHRB, GPKOW, GPN3, GPNMB, GPRC5A, GPRC5C, GPX1, GRHL3, GRIPAP1, GRK4, GRK6, GRWD1,
GSDMD, GSKIP, GSTCD, GTF2A1, GTF2B, GTF2F2, GTF2H1, GTF2H3, GTF2H4, GTF2H5, GTF2IRD1, GTF3A, GTF3C3, GTF3C5, GTPBP10, GTPBP4, GTPBP6, GUCD1, GUF1, GYG1, GZF1, H1-10, H2AC11, H2AC12, H2AC25,
H2AC7, H2AX, H2BC11, H2BC12, H2BC4, H3-3A, H3C1, H4C1, HACL2, HAGH, HAGHL, HARBI1, HARS1, HARS2, HAT1, HAUS2, HAX1, HBE1, HBG2, HBP1, HBS1L, HCCS, HCFC2, HDAC4, HDAC6,
HDAC8, HDGF, HDHD2, HEATR1, HEATR5A, HECTD3, HECW2, HELQ, HEMK1, HEMK2, HERC1, HERC3, HERPUD1, HES1, HES2, HES4, HEXA, HEXD, HEXIM1, HGS, HID1, HIF1A, HIF1AN, HIF3A, HIGD1C,
HIKESHI, HINT3, HIPK1, HIRA, HIVEP1, HIVEP3, HK2, HLF, HM13, HMG20A, HMGA2, HMGB1, HMGCL, HMGN2, HMGN3, HMGXB3, HNRNPA1, HNRNPA2B1, HNRNPC, HNRNPD, HNRNPDL, HNRNPF, HNRNPH1, HNRNPL, HNRNPU,
HNRNPUL1, HOXA4, HOXA7, HOXA9, HOXB7, HOXC13, HOXC9, HP1BP3, HPF1, HPS1, HPS5, HRAS, HRH1, HSCB, HSD17B12, HSF1, HSF2, HSF2BP, HSF4, HSP90AA1, HSP90AB1, HSPA8, HSPA9, HSPB8, HSPBP1,
HSPD1, HSPE1, HSPE1-MOB4, HSPG2, HSPH1, HTATIP2, HTD2, HUS1, HVCN1, HYCC2, HYOU1, IARS1, IBA57, ICAM5, ICE1, ICE2, ID1, IDH1, IDH3B, IER3, IFI27L1, IFI30, IFRD1, IFRD2, IFT122,
IFT140, IFT20, IFT38, IFT52, IFT56, IFT80, IGF2, IGF2BP3, IGF2R, IGFL4, IGHMBP2, IGSF9, IK, IL17D, IL17RA, IL5, IL5RA, ILF2, ILF3, IMMT, IMPDH2, ING1, ING4, INO80, INO80B,
INO80B-WBP1, INPP4B, INPP5K, INSR, INTS1, INTS10, INTS11, INTS12, INTS14, INTS15, INTS5, INTS6, INTU, IP6K1, IPO11, IPO5, IPO7, IPO9, IQANK1, IRAG1, IRAG2, IRF3, IRGQ, ISG15, ISG20,
ISG20L2, ISOC2, IST1, ISY1, ITFG2, ITGA2, ITGA7, ITGB1, ITGB1BP1, ITGB3BP, ITGB5, ITPRIP, IVD, IZUMO4, JADE1, JADE2, JAG1, JKAMP, JMJD4, JRK, JUNB, KANK1, KANSL1, KARS1, KAT14,
KAT5, KAT6B, KAT8, KBTBD2, KBTBD3, KBTBD4, KCNIP2, KCNMB4, KCNQ2, KCTD10, KCTD2, KCTD20, KCTD3, KCTD5, KCTD9, KDF1, KDM4B, KDM4D, KDM5C, KDSR, KEAP1, KHDC4, KHDRBS1, KHDRBS3, KHSRP,
KIAA0232, KIAA0513, KIAA0586, KIAA0753, KIAA0825, KIAA1958, KIF14, KIF21A, KIFC3, KLC4, KLF10, KLF11, KLF15, KLF16, KLF3, KLF4, KLF6, KLHDC4, KLHDC8B, KLHL13, KLHL20, KLHL42, KLHL9, KLK10, KLK6,
KLRC2, KLRC3, KLRC4-KLRK1, KLRK1, KMT2A, KMT2C, KPNA1, KPNA3, KPNA4, KPNB1, KRR1, KRT19, KRT7, KRT8, KRTAP2-3, KRTAP2-4, KRTCAP2, KRTCAP3, KTI12, L3HYPDH, LACTB2, LAMB3, LAMP1, LAMTOR3, LAMTOR4,
LAPTM4B, LARP1, LARP4B, LARP7, LARS2, LAS1L, LCORL, LDAH, LDB1, LDHA, LDHD, LDLR, LEMD2, LEPR, LEPROT, LFNG, LIAS, LIG1, LIG3, LIG4, LIMA1, LIMS1, LIN52, LIN54, LIN7C,
LMAN2, LMF2, LMLN, LMNA, LMNB1, LMO4, LMTK2, LNX1, LNX2, LONP1, LONP2, LPIN1, LRATD2, LRCH3, LRCH4, LRFN4, LRP2BP, LRP6, LRPAP1, LRRC14, LRRC40, LRRC46, LRRC47, LRRC56, LRRC57,
LRRC58, LRRC59, LRRCC1, LRRIQ3, LRSAM1, LSG1, LSM5, LSM6, LSM8, LSS, LTAP1, LTBP3, LTBP4, LTBR, LTN1, LTO1, LTV1, LUC7L3, LYPD6B, LYPLA1, LYPLAL1, LYSET, LYSMD1, LYSMD4, LZIC,
LZTR1, MACO1, MACROD1, MACROH2A1, MAD1L1, MAD2L1BP, MADCAM1, MAEA, MAF1, MAGI1, MAGOH, MAGOHB, MAIP1, MAL2, MALT1, MAML1, MAML3, MAN1B1, MAN2C1, MANBAL, MAP1LC3B, MAP2K1, MAP2K3, MAP2K7, MAP3K11,
MAP3K13, MAP3K15, MAP3K20, MAP3K7, MAP3K9, MAP4K1, MAPK1, MAPK12, MAPK1IP1L, MAPK6, MAPK8, MAPKAP1, MAPKAPK5, MARCHF3, MARCHF5, MARCHF8, MARK4, MARS2, MARVELD2, MASP2, MAST4, MATR3, MAZ, MB21D2, MBTD1,
MBTPS2, MCAT, MCC, MCCC1, MCCC2, MCEE, MCFD2, MCM7, MCM8, MCMBP, MCOLN1, MCRIP1, MCRIP2, MCRS1, MDH1, MDH1B, MDH2, MDM4, MDN1, MDP1, MECR, MED1, MED14, MED18, MED19,
MED22, MED23, MED28, MED4, MED6, MED9, MEF2B, MEF2C, MEF2D, MEMO1, MESD, MET, METAP1, METAP1D, METTL1, METTL13, METTL14, METTL15, METTL25, METTL25B, METTL2A, METTL2B, METTL5, METTL6, METTL9,
MEX3A, MEX3C, MEX3D, MFF, MFN2, MFSD1, MFSD11, MGAT4B, MIA2, MIA3, MIB1, MIB2, MICAL2, MICU2, MID1IP1, MIDEAS, MIEN1, MIER2, MIMS1, MIPEP, MIS18A, MISP3, MITD1, MIX23, MKRN2,
MKRN3, MLEC, MLH1, MLIP, MLLT1, MME, MMP24OS, MMS19, MMUT, MNAT1, MND1, MNT, MOB3A, MOB4, MOCS3, MPHOSPH10, MPLKIP, MPV17, MPV17L2, MRFAP1, MRM1, MRM3, MROH5, MRPL1, MRPL10,
MRPL13, MRPL15, MRPL16, MRPL2, MRPL20, MRPL21, MRPL22, MRPL24, MRPL27, MRPL3, MRPL30, MRPL32, MRPL35, MRPL36, MRPL39, MRPL4, MRPL40, MRPL43, MRPL44, MRPL45, MRPL46, MRPL49, MRPL52, MRPL53, MRPL54,
MRPL55, MRPL58, MRPL9, MRPS11, MRPS16, MRPS17, MRPS18A, MRPS18B, MRPS18C, MRPS21, MRPS22, MRPS23, MRPS31, MRPS33, MRPS35, MRPS7, MRRF, MRTO4, MSANTD4, MSH3, MSL1, MST1, MST1R, MSTO1, MSX1,
MTA2, MTBP, MTCH2, MTCP1, MTERF1, MTERF4, MTF2, MTG1, MTG2, MTHFD1L, MTHFD2, MTHFD2L, MTHFR, MTIF2, MTLN, MTMR2, MTO1, MTOR, MTPAP, MTRES1, MTREX, MTRF1, MTRNR2L8, MTSS2, MTUS1,
MTX2, MUL1, MUS81, MVB12A, MVD, MXD3, MYBL1, MYC, MYDGF, MYEOV, MYG1, MYL12A, MYL12B, MYNN, MYO18A, MYO19, MYO1B, MYO5C, MYO6, MYO9A, MZT2B, NAA10, NAA20, NAA35, NAALADL2,
NAB2, NABP1, NABP2, NACA, NADSYN1, NAGK, NAGLU, NAGPA, NAMPT, NANOS2, NAP1L4, NAPA, NARS1, NAT10, NAT9, NATD1, NBPF12, NCAPD2, NCAPH2, NCBP2, NCBP2AS2, NCEH1, NCOA2, NCOA5, NCOA7,
NCOR2, NCSTN, NDEL1, NDFIP1, NDOR1, NDST2, NDUFA11, NDUFA12, NDUFA13, NDUFA2, NDUFA7, NDUFAB1, NDUFAF1, NDUFAF2, NDUFAF4, NDUFAF5, NDUFAF8, NDUFB3, NDUFB6, NDUFB7, NDUFB8, NDUFB9, NDUFC2, NDUFC2-KCTD14, NDUFS1,
NDUFS2, NDUFS3, NDUFS6, NDUFS7, NDUFV1, NECAP1, NECAP2, NEIL1, NEK10, NEK11, NELFB, NEMP1, NEURL2, NFAT5, NFATC2IP, NFATC4, NFE2L2, NFIB, NFKB2, NFKBID, NFKBIZ, NFX1, NFYB, NGDN, NGEF,
NHEJ1, NHLRC3, NIBAN2, NIF3L1, NIPA1, NIPSNAP2, NIT1, NKAIN4, NKAP, NKAPD1, NKPD1, NKRF, NLE1, NLK, NLN, NME4, NME5, NMNAT1, NOC4L, NOCT, NOL10, NOL11, NOL12, NOL7, NOL8,
NOL9, NOLC1, NOP10, NOP14, NOP16, NOP56, NOP9, NOPCHAP1, NOS1AP, NOS2, NOSIP, NOXA1, NOXO1, NPHP3, NPM3, NPTN, NR1D1, NR1D2, NR1H3, NR2C1, NR2F2, NR2F6, NR4A1, NR6A1, NRAS,
NREP, NRP1, NSA2, NSDHL, NSFL1C, NSL1, NSMCE2, NSMCE3, NSRP1, NSUN2, NSUN4, NSUN5, NT5C, NT5DC3, NTAQ1, NTMT1, NUBP2, NUCLEOLIN, NUDCD3, NUDT19, NUDT2, NUDT21, NUDT5, NUDT9, NUF2,
NUFIP1, NUFIP2, NUP107, NUP153, NUP210L, NUP214, NUP42, NUP43, NUP54, NUP85, NUS1, NUTM1, NVL, NXF1, NXN, NXT2, OAZ3, OCIAD1, ODC1, ODF2L, ODR4, OGA, OGFOD1, OGFOD3, OGT,
OLA1, OMA1, OPA1, OPLAH, OR51B5, ORMDL3, OSBPL1A, OSGEP, OSGIN1, OSTC, OTOS, OTUD7B, OXLD1, OXNAD1, OXR1, P3H3, P4HB, PAAF1, PAAT, PABPC1, PABPC4, PADI4, PAFAH1B2, PAFAH1B3, PAFAH2,
PAK1, PAK1IP1, PALB2, PALD1, PALLD, PAM, PANK3, PAPOLA, PAQR5, PARD3, PARK7, PARP2, PARP6, PAXBP1, PAXIP1, PBX1, PBX3, PC, PCBP1, PCGF1, PCGF5, PCID2, PCLAF, PCNA, PCNX3,
PCYT1A, PCYT2, PDCD11, PDCD2, PDCD6, PDCD6IP, PDCD7, PDE12, PDE4A, PDE4B, PDE6D, PDE8A, PDGFB, PDHB, PDHX, PDIA4, PDIA5, PDK2, PDLIM4, PDP1, PDP2, PDS5A, PDZD9, PEAK1, PEBP4,
PEF1, PEMT, PEPD, PER1, PER2, PER3, PERP, PES1, PET100, PET117, PEX1, PEX12, PEX13, PEX19, PEX3, PEX5, PFAS, PFDN1, PFDN5, PFKFB3, PFKL, PFKM, PFN1, PFN2, PGAM5,
PGBD1, PGBD4, PGP, PGRMC2, PGS1, PHAX, PHF1, PHF12, PHF13, PHF21A, PHF3, PHF5A, PHF7, PHKA2, PHKB, PHKG2, PHLDB1, PHLDB2, PI4KA, PI4KB, PIAS4, PIEZO1, PIF1, PIGG, PIGL,
PIGM, PIGT, PIGW, PIH1D2, PIK3IP1, PIK3R1, PIK3R4, PIKFYVE, PIM1, PINX1, PIP4K2C, PIP4P1, PIPOX, PITHD1, PITRM1, PIWIL2, PJA1, PKM, PKN2, PKNOX1, PKP2, PKP4, PLAG1, PLAGL1, PLAGL2,
PLAT, PLCG1, PLCG2, PLCH1, PLD6, PLEC, PLEK2, PLEKHA4, PLEKHA8, PLEKHB2, PLEKHF2, PLEKHG2, PLEKHG4, PLEKHM3, PLPBP, PLPP6, PLPPR1, PM20D2, PMAIP1, PMEL, PMPCB, PMS2, PMVK, PNN, PNO1,
PNPLA8, PNPO, PNPT1, PNRC1, POC1B, POC1B-GALNT4, POFUT1, POFUT3, POGK, POGZ, POLA2, POLB, POLD2, POLDIP2, POLDIP3, POLE, POLE2, POLI, POLR1A, POLR1C, POLR1D, POLR1G, POLR1H, POLR2A, POLR2C,
POLR2H, POLR2K, POLR2L, POLR2M, POLR3A, POLR3B, POLR3C, POLR3D, POLR3F, POM121, POM121C, POMP, POMZP3, POP4, POR, POT1, POU3F1, PPAT, PPCDC, PPDPF, PPFIA4, PPIC, PPID, PPIH, PPIL3,
PPM1L, PPOX, PPP1CA, PPP1CC, PPP1R10, PPP1R13L, PPP1R15B, PPP1R37, PPP1R3B, PPP1R3E, PPP1R42, PPP1R8, PPP2R3A, PPP2R3B, PPP2R3C, PPP2R5E, PPP3CA, PPP4R3A, PPP4R3B, PPP5D1P, PPP6R3, PPT1, PPT2, PPWD1, PRADC1,
PRDM16, PRDM4, PRDM5, PRDX1, PRDX4, PRDX6, PRELID1, PRIM2, PRKACA, PRKACB, PRKAG1, PRKAG2, PRKCG, PRKCH, PRKCI, PRKD2, PRKRIP1, PRMT1, PRMT3, PRMT5, PRMT9, PRNP, PRORP, PROSER1, PRPF18,
PRPF19, PRPF3, PRPF31, PRPF39, PRPF40A, PRPF40B, PRPF6, PRPSAP2, PRR7, PRRC2C, PRRG2, PRRT1, PRSS16, PRSS27, PRXL2C, PSCA, PSMA2, PSMA3, PSMA6, PSMB1, PSMB3, PSMB4, PSMB6, PSMB7, PSMC1,
PSMC2, PSMC3, PSMC5, PSMD1, PSMD12, PSMD14, PSMD2, PSMD3, PSMD5, PSMD6, PSME3, PSMF1, PSMG2, PSMG3, PSMG4, PSTK, PTCD3, PTCH1, PTEN, PTGS2, PTK2, PTK2B, PTK6, PTOV1, PTP4A2,
PTPN21, PTPRF, PTPRM, PTPRN, PTPRS, PTRH2, PTRHD1, PTTG1, PUM2, PUM3, PURB, PUS10, PUS7, PXK, PXMP2, PXMP4, PXT1, PYCR1, PYCR3, PYURF, QDPR, QRICH1, R3HCC1, R3HDM2, RAB11B,
RAB11FIP1, RAB17, RAB18, RAB21, RAB24, RAB2B, RAB35, RAB3IL1, RAB5B, RAB5IF, RAB7A, RABEPK, RABGGTB, RAC1, RACK1, RAD1, RAD18, RAD23A, RAD50, RAD51AP1, RAD9A, RAE1, RAG1, RALGAPB, RALGDS,
RALY, RANBP1, RANBP2, RANBP6, RANBP9, RANGAP1, RAPH1, RARS1, RASA1, RASAL2, RASGRP4, RBBP5, RBBP6, RBBP8, RBM12B, RBM14, RBM18, RBM19, RBM22, RBM28, RBM3, RBM42, RBM47, RBM48, RBM8A,
RBMX, RBPJ, RBSN, RBX1, RCBTB1, RCC1, RCE1, RCHY1, RCOR1, RCOR3, RDH13, RDH16, RDX, RECQL5, REL, RELL1, REPIN1, RERE, RESF1, REST, RETREG2, REV1, REXO1, REXO4, RFC2,
RFC3, RFESD, RFFL, RFWD3, RFXANK, RGL2, RGS16, RGS5, RHCE, RHEBL1, RHOBTB2, RHOBTB3, RIBC1, RIC1, RILP, RIMOC1, RIN1, RINT1, RIOK1, RIOK2, RITA1, RLF, RMDN1, RMND1, RMP64,
RNASEK, RNASEK-C17orf49, RND2, RNF10, RNF11, RNF115, RNF121, RNF123, RNF139, RNF14, RNF145, RNF166, RNF185, RNF187, RNF19B, RNF25, RNF4, RNF43, RNF6, RNF7, RNFT1, RNFT2, RNH1, RNMT, RNPC3,
RNPS1, RO60, ROCK1, ROCK2, ROM1, RPA2, RPAP1, RPF2, RPGR, RPIA, RPL10, RPL10A, RPL11, RPL12, RPL13, RPL14, RPL17, RPL17-C18orf32, RPL18, RPL18A, RPL21, RPL22L1, RPL23, RPL23A, RPL24,
RPL26L1, RPL27, RPL27A, RPL28, RPL29, RPL3, RPL30, RPL31, RPL32, RPL34, RPL35, RPL37, RPL38, RPL39, RPL4, RPL41, RPL5, RPL6, RPL7, RPL7A, RPL7L1, RPL8, RPL9, RPLP0, RPLP1,
RPP14, RPP21, RPP30, RPS12, RPS14, RPS15A, RPS16, RPS17, RPS18, RPS19, RPS2, RPS20, RPS21, RPS23, RPS25, RPS26, RPS27, RPS27A, RPS28, RPS29, RPS3A, RPS4X, RPS5, RPS6, RPS6KA4,
RPS6KB2, RPS7, RPS9, RPSA, RPTOR, RPUSD2, RPUSD4, RRAGB, RRAGC, RRM2B, RRN3, RRP1, RRP15, RRP1B, RSAD1, RSL1D1, RSPH14, RTEL1, RTEL1-TNFRSF6B, RTF2, RTN3, RTRAF, RTTN, RUFY1, RUFY2,
RUNDC3B, RUVBL1, RWDD1, RXYLT1, S100A10, S100A16, S100A2, S100A6, S100PBP, SAAL1, SACK1F, SAE1, SAMD11, SAMD4A, SAP30BP, SAR1B, SART1, SATB2, SAYSD1, SBDS, SBF2, SBNO2, SCAF11, SCAF4, SCAI,
SCAMP2, SCAMP3, SCAND1, SCAP, SCFD1, SCFD2, SCG2, SCN4B, SCN5A, SCNM1, SCO2, SCRIB, SCRN3, SDAD1, SDCCAG8, SDF2, SDHAF3, SDR42E1, SEC11A, SEC13, SEC14L1, SEC22B, SEC23IP, SEC24B, SEC61A2,
SEC62, SEC63, SEL1L2, SELENOK, SELENOS, SELENOW, SEMA3B, SEMA6A, SEMA7A, SENP1, SENP2, SENP3, SENP5, SENP8, SEPHS1, SEPSECS, SEPTIN1, SEPTIN9, SERAC1, SERF2, SERPINB7, SERPINE1, SERTAD2, SERTAD3, SETD1A,
SETD3, SETD9, SETDB1, SETDB2, SF3A3, SF3B5, SF3B6, SFN, SFSWAP, SGCA, SGK1, SGK3, SGPL1, SGSM1, SGSM2, SGSM3, SGTA, SGTB, SH2B1, SH3BP2, SH3RF2, SH3YL1, SHARPIN, SHMT1, SIDT2,
SIL1, SIPA1, SIRAL1, SIRAL2, SIRPG, SIRT1, SIRT6, SKA1, SKIL, SLBP, SLC11A2, SLC12A7, SLC15A4, SLC16A1, SLC16A7, SLC16A8, SLC19A1, SLC20A1, SLC22A5, SLC24A1, SLC25A10, SLC25A12, SLC25A13, SLC25A16, SLC25A22,
SLC25A23, SLC25A3, SLC25A36, SLC25A38, SLC25A39, SLC25A40, SLC25A42, SLC25A45, SLC27A5, SLC29A1, SLC2A11, SLC2A4, SLC2A4RG, SLC2A8, SLC30A1, SLC30A5, SLC30A6, SLC33A1, SLC33A2, SLC35A3, SLC35A4, SLC35A5, SLC35B1, SLC35B2, SLC35D4,
SLC35E1, SLC35F2, SLC35F6, SLC35G1, SLC35H1, SLC38A12, SLC38A2, SLC38A5, SLC39A13, SLC39A3, SLC3A2, SLC41A1, SLC41A2, SLC43A1, SLC49A3, SLC4A1AP, SLC4A2, SLC60A2, SLC61A1, SLC66A1, SLC66A3, SLC67A1, SLC6A6, SLC7A1, SLC7A6,
SLC7A7, SLC7A8, SLC8B1, SLC9A1, SLC9A6, SLC9B1, SLF1, SLF2, SLU7, SLX4IP, SLX9, SMAD3, SMAD5, SMAD6, SMAD7, SMAGP, SMARCAD1, SMARCD2, SMARCE1, SMC1A, SMC3, SMC4, SMCR8, SMG5, SMG6,
SMG7, SMG8, SMIM12, SMIM7, SMNDC1, SMPD4, SMTN, SMU1, SNAI1, SNAP29, SNAP47, SNAPC5, SND1, SNF8, SNIP1, SNN, SNRNP27, SNRNP70, SNRPA1, SNRPB, SNRPB2, SNRPC, SNRPD1, SNRPD3, SNRPE,
SNRPF, SNRPG, SNTG2, SNX12, SNX15, SNX19, SNX2, SNX30, SNX7, SNX8, SOCS4, SOCS7, SOD1, SOD2, SON, SOWAHB, SOX6, SOX7, SP2, SP3, SP6, SPG11, SPG7, SPHK2, SPINK7,
SPNS1, SPNS2, SPOUT1, SPP1, SPPL2A, SPPL3, SPRED2, SPRING, SPRTN, SPRYD4, SPSB3, SPTBN4, SPTLC1, SPTY2D1, SQSTM1, SRD5A1, SRD5A3, SREK1IP1, SRFBP1, SRPRA, SRPX2, SRRM1, SRRM5, SRRT, SRSF1,
SRSF10, SRSF11, SRSF3, SRSF7, SSBP1, SSBP2, SSNA1, SSR1, SSTR5, SSU72, SSX2IP, ST13, ST3GAL1, ST3GAL5, ST7L, STAG3, STAM, STAM2, STAMBP, STARD3, STAT1, STAT3, STAT6, STEAP1, STEEP1,
STIM2, STK16, STK36, STMN1, STMN3, STN1, STOML1, STOML2, STRA6, STRAP, STT3A, STX16, STX16-NPEPL1, STX18, STX2, STX4, STXBP1, STYXL1, SUCLA2, SUDS3, SUGCT, SUGP2, SUMF1, SUMF2, SUMO1,
SUMO2, SUN3, SUPT16H, SUPT4H1, SUPT5H, SUPT6H, SUPT7L, SUPV3L1, SURF6, SVIL, SWAP70, SYCE2, SYF2, SYNCRIP, SYNE2, SYNGR2, SYNRG, SYPL1, SYT12, SYT17, SYT7, SZRD1, TAB1, TAB2, TACO1,
TAF1, TAF11, TAF1C, TAF1D, TAF2, TAF3, TAF4B, TAF5, TAF6, TAF8, TANK, TAOK3, TAP2, TARDBP, TARS2, TAS1R1, TATDN1, TATDN2, TATDN3, TBC1D13, TBC1D14, TBC1D15, TBC1D17, TBC1D19, TBC1D22A,
TBC1D23, TBC1D4, TBC1D7, TBCD, TBCE, TBCEL, TBCK, TBK1, TBL1X, TBL1XR1, TBL3, TBP, TBX4, TCERG1, TCF12, TCF25, TCFL5, TCTA, TDG, TDP2, TDRD3, TDRKH, TEDC1, TEF, TENT2,
TENT4A, TENT5B, TEPSIN, TERF2, TERF2IP, TET1, TEX15, TEX38, TEX9, TFAP4, TFB1M, TFB2M, TFIP11, TFPT, TGFBI, TGFBR2, TGIF1, THADA, THAP5, THAP6, THAP8, THBS4, THEM4, THG1L, THNSL1,
THOC2, THOP1, THRA, THSD7A, THUMPD1, THUMPD2, THYN1, TIA1, TIAL1, TICAM2, TIGD1, TIGD5, TIGD6, TIMELESS, TIMM22, TIMM29, TIMM44, TIMM50, TIMM9, TINAGL1, TIPIN, TJP3, TK2, TKFC, TKT,
TLE6, TLL1, TLN2, TMA16, TMA7, TMBIM4, TMBIM6, TMCO1, TMED1, TMED2, TMED5, TMED7, TMEM101, TMEM11, TMEM116, TMEM126B, TMEM127, TMEM144, TMEM14C, TMEM150A, TMEM161B, TMEM167A, TMEM167B, TMEM18, TMEM183A,
TMEM184A, TMEM203, TMEM208, TMEM209, TMEM222, TMEM223, TMEM230, TMEM242, TMEM248, TMEM254, TMEM259, TMEM260, TMEM38A, TMEM39A, TMEM41A, TMEM50B, TMEM53, TMEM69, TMEM79, TMEM82, TMEM87A, TMEM97, TMEM9B, TMOD1, TMPPE,
TMT1B, TMX2, TNFAIP1, TNIP2, TNNI3K, TNPO2, TNPO3, TNRC6A, TNRC6B, TNRC6C, TNS2, TNS4, TOB2, TOM1L2, TOMM20, TOMM22, TOMM34, TOMM5, TOMM6, TOMM7, TOP1MT, TOP3A, TOP3B, TOPBP1, TOPORS,
TOR1A, TOR1AIP1, TOR3A, TOX4, TP53, TP53TG5, TPD52, TPD52L1, TPD52L2, TPM2, TPP1, TPR, TPRG1, TPRKB, TPT1, TRA2A, TRA2B, TRAF6, TRAF7, TRAFD1, TRAM1, TRAM2, TRAP1, TRAPPC2, TRAPPC2B,
TRAPPC2L, TRAPPC4, TRAPPC6A, TRAPPC8, TRDMT1, TREX1, TRIAP1, TRIB1, TRIB3, TRIM16, TRIM24, TRIM32, TRIM35, TRIM41, TRIM46, TRIM47, TRIM5, TRIM8, TRIOBP, TRIP10, TRIP12, TRIP4, TRIP6, TRIR, TRMT1,
TRMT10C, TRMT2A, TRMT44, TRMT6, TRMT61A, TRMT61B, TRMU, TRNT1, TRPC4AP, TRPM7, TRUB1, TRUB2, TSC1, TSC22D1, TSEN54, TSFM, TSG101, TSLIG2, TSLIG3B, TSN, TSNARE1, TSPAN12, TSPAN14, TSPAN4, TSR1,
TSR2, TSR3, TSSK3, TSSK6, TTC1, TTC21B, TTC31, TTC32, TTC33, TTC39C, TTC4, TTC7A, TTI2, TTLL12, TTLL5, TTPAL, TTYH2, TUBA1C, TUBB, TUBB3, TUBGCP3, TUBGCP6, TUFM, TUSC2, TUT1,
TUT7, TWF1, TWNK, TXLNA, TXN2, TXNDC12, TXNDC17, TXNDC9, TXNL1, TXNL4B, TXNRD1, TXNRD3, TYW1B, TYW2, TYW5, TZMP1, U2AF2, U2SURP, UBA5, UBA52, UBAP2, UBAP2L, UBB, UBC, UBE2D1,
UBE2F, UBE2F-SCLY, UBE2I, UBE2Q1, UBE2V1, UBE2V2, UBE3B, UBE3D, UBE4A, UBE4B, UBIAD1, UBL5, UBL7, UBN1, UBOX5, UBQLN1, UBR1, UBR7, UBTD1, UBXN1, UBXN6, UCHL5, UCKL1, UCN2, UFC1,
UFD1, UIMC1, ULBP1, UMPS, UNC50, UNC5B, UNC79, UNC93B1, UPF3A, UQCC4, UQCC5, UQCC6, UQCRB, UQCRC2, URB1, UROD, USE1, USF2, USP12, USP16, USP2, USP24, USP30, USP32, USP33,
USP34, USP36, USP38, USP39, USP40, USP42, USP53, USP54, USP8, USPL1, UTP18, UTP20, UTP23, UTP25, UTRN, UTS2B, UVRAG, VAC14, VAMP8, VANGL1, VARS2, VASP, VCPKMT, VEZT, VGLL4,
VMA12, VMAC, VMP1, VPS11, VPS13B, VPS25, VPS26A, VPS28, VPS33A, VPS36, VPS37A, VPS37B, VPS39, VPS41, VPS45, VPS50, VPS51, VPS52, VPS54, VPS72, VPS8, VPS9D1, VRK1, VSIG8, VTI1A,
VTI1B, VWA7, VWA8, WARS1, WASHC2A, WASHC2C, WASHC4, WASHC5, WBP2, WBP4, WDHD1, WDPCP, WDR1, WDR11, WDR20, WDR24, WDR25, WDR27, WDR31, WDR36, WDR37, WDR41, WDR48, WDR53, WDR62,
WDR7, WDR70, WDR74, WDR83, WDR83OS, WDR89, WDSUB1, WFDC3, WHR1, WIPI1, WIZ, WRAP53, WSB2, WTAP, WWC2, WWTR1, XAB2, XKR9, XPA, XPNPEP3, XPO1, XPO4, XPO6, XRCC4, XRCC5,
XYLB, YAP1, YARS1, YBX3, YEATS4, YIF1A, YIF1B, YIPF2, YIPF3, YIPF6, YIPF7, YJU2, YJU2B, YPEL5, YTHDF1, YTHDF2, YWHAG, YWHAZ, YY1, YY1AP1, ZBED4, ZBED8, ZBED8L, ZBTB10, ZBTB11,
ZBTB17, ZBTB20, ZBTB26, ZBTB35, ZBTB37, ZBTB38, ZBTB4, ZBTB40, ZBTB44, ZBTB45, ZBTB6, ZC2HC1A, ZC3H10, ZC3H12A, ZC3H18, ZC3H3, ZC3H4, ZC3H6, ZC3H7A, ZC3H8, ZC3HC1, ZCCHC2, ZCCHC4, ZDHHC23, ZDHHC4,
ZDHHC6, ZDHHC7, ZER1, ZFAND1, ZFAND2A, ZFAND5, ZFHX3, ZFHX4, ZFP36L1, ZFPL1, ZFPM1, ZFTA, ZFTRAF1, ZFX, ZFYVE26, ZGPAT, ZGRF1, ZHX3, ZKSCAN2, ZKSCAN4, ZKSCAN5, ZKSCAN8, ZMAT2, ZMAT3, ZMIZ1,
ZMYND8, ZNF107, ZNF138, ZNF148, ZNF165, ZNF17, ZNF185, ZNF195, ZNF2, ZNF212, ZNF23, ZNF263, ZNF266, ZNF276, ZNF280D, ZNF292, ZNF296, ZNF3, ZNF304, ZNF322, ZNF367, ZNF383, ZNF384, ZNF391, ZNF394,
ZNF395, ZNF407, ZNF408, ZNF410, ZNF44, ZNF444, ZNF48, ZNF490, ZNF502, ZNF507, ZNF513, ZNF514, ZNF544, ZNF547, ZNF57, ZNF572, ZNF576, ZNF580, ZNF581, ZNF585B, ZNF593, ZNF596, ZNF609, ZNF623, ZNF627,
ZNF646, ZNF649, ZNF653, ZNF655, ZNF668, ZNF692, ZNF696, ZNF7, ZNF704, ZNF706, ZNF707, ZNF710, ZNF721, ZNF76, ZNF770, ZNF771, ZNF775, ZNF791, ZNF827, ZNF830, ZNF839, ZNF84, ZNF862, ZNFX1, ZNHIT2,
ZNRD2, ZNRF2, ZNRF3, ZPR1, ZRANB2, ZSCAN2, ZSCAN25, ZSCAN30, ZSCAN31, ZSCAN9, ZSWIM3, ZSWIM9, ZUP1, ZW10, ZWILCH, ZZEF1, ZZZ3
